Organism: Caenorhabditis elegans
Source: Gene Ontology annotations
Aspect: molecular function
Evidence codes: IBA biological aspect of ancestor; IDA direct assay; IEA electronic annotation

Genes annotated directly (2):
- laat-1 (Lysosomal amino acid transporter 1): enables, IDA PMID:22822152; IBA
- F23F1.6 (Cationic amino acid transporter C-terminal domain-containing protein): enables, IEA

Further genes annotated to more specific terms (1):
- slc-25A29 (Mitochondrial carnitine/acylcarnitine carrier protein CACL)

GO term: L-arginine transmembrane transporter activity
Enables the transfer of L-arginine from one side of a membrane to the other.
Identifier: GO:0061459
Synonyms: arginine transmembrane transporter activity; L-arginine transporter activity
Parent terms: is a basic amino acid transmembrane transporter activity; is a L-amino acid transmembrane transporter activity
Child terms with annotated genes: high-affinity L-arginine transmembrane transporter activity (1)
